# cytoplasm (part 1 of 3)

Organism: Drosophila melanogaster
Source: Gene Ontology annotations
Aspect: cellular component
Further genes annotated only to more specific terms: 3348
Evidence codes: EXP inferred from experiment; HDA high-throughput direct assay; IBA biological aspect of ancestor; IC inferred by curator; IDA direct assay; IEA electronic annotation; IMP mutant phenotype; ISM sequence model; ISS sequence or structural similarity; NAS non-traceable author statement; TAS traceable author statement

The contents of a cell excluding the plasma membrane and nucleus, but including other subcellular structures.

Genes annotated directly (841):
- 14-3-3epsilon: is active in, IBA | located in, IDA PMID:11682604; HDA PMID:24292889; HDA PMID:25294944
- 14-3-3zeta: is active in, IBA | located in, HDA PMID:24292889; IEA
- 4E-T: is active in, IBA | located in, IDA PMID:24335285; IEA
- Acam: is active in, IBA | located in, IDA PMID:10842068; IEA
- ACC: located in, IDA PMID:22956916
- Ace (Acetylcholine esterase): located in, IDA PMID:3141264
- Ack: located in, IDA (part of eye photoreceptor cell) PMID:22615583; EXP PMID:25223282; IEA
- Acn (Acinus): located in, IDA PMID:20504956
- Acp26Aa: located in, EXP PMID:2257979; IEA
- Acp26Ab: located in, EXP PMID:2257979; IEA
- Acsl: located in, IDA PMID:19617635; IDA PMID:21385576
- Acyp2: located in, TAS PMID:12560098
- AGO1: is active in, IBA | located in, IDA PMID:16530043; IDA PMID:19252745; IDA PMID:19684574; IDA PMID:20671708; 2 more
- AGO2: is active in, IBA | located in, IDA PMID:26257286; IDA PMID:28087276; IEA
- AGO3: located in, IDA PMID:17322028; EXP PMID:17346786; EXP PMID:19377467; EXP PMID:19395009; 4 more
- Akap200: located in, HDA PMID:24292889
- Akr1B: located in, EXP PMID:38283991; IEA
- AlaRS: located in, TAS PMID:26761199; IEA; ISS
- Aldh: located in, IDA PMID:8353517
- alien: located in, IDA PMID:10531038; IEA
- alpha-PheRS: is active in, IBA | located in, TAS PMID:26761199; IEA
- alphaSnap: located in, IDA PMID:21316453
- alphaTub67C: is active in, IBA | located in, HDA PMID:24292889; IEA
- alphaTub84B: is active in, IBA | located in, HDA PMID:24292889; IEA
- aly: located in, IDA PMID:11076766
- Ankle2 (Ankle2): located in, IDA PMID:21041442; IDA PMID:31735666; IEA
- Antdh (Antennal dehydrogenase): located in, ISM PMID:10187818
- Antp: located in, IDA PMID:11262224
- Apc: located in, IDA PMID:9657150; IEA
- Apc2: located in, IDA PMID:11923210; IDA PMID:21471006; IDA PMID:24257623; IEA
- ApepP: located in, EXP PMID:11872174; IEA
- Aps (Aps pyrophosphatase): is active in, IBA | located in, IDA PMID:20394834; IEA
- apt (apontic): located in, IDA PMID:10021333
- Apt1: located in, IDA PMID:18719403; IEA
- ara: located in, HDA PMID:26896675
- Arf1 (ADP ribosylation factor 1): is active in, IBA | located in, IDA PMID:20368978
- ArfGAP3: located in, IDA PMID:21976699
- Argk1: located in, HDA PMID:24292889
- ArgRS: is active in, IBA | located in, TAS PMID:26761199; IEA; ISS
- ari-1 (ariadne 1): is active in, IBA | located in, EXP PMID:10880484; IEA
- Arl8: located in, ISS PMID:15331635
- armi: located in, IDA PMID:15035984; IDA PMID:20966047; IEA
- Arr1: is active in, IBA | located in, IDA PMID:16213818; IEA
- Arr2 (Arrestin 2): is active in, IBA | located in, IDA PMID:16213818; IDA PMID:20869596; IEA
- Art4: located in, IDA PMID:17459088; IEA
- Asap: colocalizes with, IDA PMID:27535433 | located in, IDA PMID:21976699; IEA
- Asator: is active in, IBA | located in, IDA PMID:19890914; IEA
- AsnRS: is active in, IBA | located in, TAS PMID:26761199; IEA
- asp: located in, EXP PMID:10073938; IEA
- AspRS: located in, TAS PMID:26761199; IEA
- asun: located in, IDA PMID:19357193; IDA PMID:23097424; IDA PMID:23904267; EXP PMID:9799434; 1 more
- Atg9: located in, IDA PMID:24268699
- atk: located in, IDA PMID:24496014; IEA
- atl (atlastin): located in, IDA PMID:17030474
- ATP7: located in, IDA PMID:16251357
- Atpalpha (Na pump alpha subunit): located in, HDA PMID:24292889
- ATPCL (ATP citrate lyase): located in, IDA PMID:31019471; IEA
- Atx2: located in, IDA PMID:12524342; HDA PMID:26896675; IEA
- aub: located in, IDA PMID:11526087; EXP PMID:15090597; IDA PMID:17346786; EXP PMID:17872506; 10 more
- aurA (aurora A): located in, IDA PMID:21402878
- ave: located in, IDA PMID:16600911; IEA
- Axn: located in, IDA PMID:14981260; IDA PMID:21245303; IEA
- baf: located in, IDA PMID:15035436; IEA
- ball: is active in, IBA | located in, EXP PMID:15078818; IEA
- bam: located in, IDA PMID:15238523; EXP PMID:20018708; IDA PMID:25412508; IDA PMID:7555720; 1 more
- bchs: located in, IDA PMID:12598614; IEA
- bel: located in, IDA PMID:17923695; IEA
- Bet3: located in, IDA PMID:19934220
- beta-PheRS (Phenylalanyl-tRNA synthetase, beta-subunit): located in, TAS PMID:26761199; IEA
- betaTub56D (beta-Tubulin at 56D): is active in, IBA | located in, HDA PMID:24292889
- betaTub60D: is active in, IBA | located in, HDA PMID:26896675
- BHD (Birt-Hogg-Dube): located in, IDA PMID:16636660; IDA PMID:23799055
- BicD (Bicaudal D): located in, IDA PMID:2590944
- bif (bifocal): located in, IDA PMID:9271427
- blanks: is active in, IBA | located in, IDA PMID:21912621
- blow: located in, IDA PMID:9087441
- boca: located in, IDA PMID:12581524
- bocks (bocksbeutel): located in, IDA PMID:15035436; EXP PMID:16439308; IEA
- bol: is active in, IBA | located in, IDA PMID:9882490; IEA
- bora: is active in, IBA | located in, IDA PMID:16890155; IEA
- brat: located in, IDA PMID:11274060; EXP PMID:16564014; IEA
- bru1 (bruno 1): is active in, IBA | located in, IDA PMID:18388491; IDA PMID:25532219
- brun: located in, IDA PMID:19934220; IEA
- bsf: located in, IDA PMID:11313472
- bsk: is active in, IBA | located in, EXP PMID:18456458; IEA
- BTBD9: is active in, IBA | located in, IDA PMID:22658601; IEA
- BthD: located in, IDA PMID:14612395; IEA
- Btk: located in, IDA PMID:2108066
- btz: located in, IDA PMID:11481346
- BubR1: located in, IDA PMID:15886105
- cact: located in, HDA PMID:26896675; IEA
- cad: located in, IDA PMID:2433048
- CalpB: is active in, IBA | located in, IDA PMID:14614768; NAS PMID:15382138; IEA
- CalpC: is active in, IBA | located in, IDA PMID:12646209; NAS PMID:15382138; IEA
- Cam (Calmodulin): is active in, IBA | located in, IDA PMID:8235618
- CaMKII: is active in, IBA | located in, HDA PMID:25294944
- Cap-D2 (CAP-D2 condensin subunit): located in, IDA PMID:15923665; IDA PMID:23637630
- capt: is active in, IBA | located in, IDA PMID:18725959
- capu: located in, IDA PMID:16518391; IEA
- casp: located in, HDA PMID:26896675
- Cbl (Cbl proto-oncogene): located in, IDA PMID:9178769
- CCT2: located in, HDA PMID:24292889; IEA
- CDase: located in, IDA PMID:15356190
- Cdc37: located in, IEA; ISS PMID:8020093
- Cdc42: located in, IDA PMID:19498173; IDA PMID:23250210; IEA
- Cdc45: located in, IDA PMID:11024168
- Cdk7: is active in, IBA | located in, IDA PMID:12853965
- Ced-12: located in, IDA PMID:24046451; IEA
- CG10527: is active in, IBA | located in, IDA PMID:20833126
- CG10561: is active in, IBA | located in, IDA PMID:2874495; IEA
- CG12147: is active in, IBA | located in, IDA PMID:16987508
- CG12316: located in, HDA PMID:26896675
- CG12320: located in, IDA PMID:24722212
- CG13321: is active in, IBA | located in, IDA PMID:30885036
- CG14435: is active in, IBA | located in, IDA PMID:38360932
- CG14545: located in, EXP PMID:40215271; IEA
- CG15118: located in, HDA PMID:24292889
- CG15611 (uncharacterized protein): is active in, IBA | located in, HDA PMID:26896675
- CG15715: located in, HDA PMID:26896675; IEA
- CG15930: located in, IDA PMID:31329582; IEA
- CG17593: located in, IDA PMID:16564014
- CG18467: located in, IDA PMID:41931626; ISS
- CG2577: is active in, IBA | located in, IDA PMID:16987508
- CG31917 (uncharacterized protein): located in, IDA PMID:22865882
- CG4849: located in, IDA PMID:24722212; IEA
- CG5885: located in, HDA PMID:26896675
- CG5958: located in, HDA PMID:26896675
- CG7094: is active in, IBA | located in, IDA PMID:16987508
- CG7182: is active in, IBA | located in, HDA PMID:26896675
- CG8176: is active in, IBA | located in, IDA PMID:23926047
- CG8209: is active in, IBA | located in, HDA PMID:24292889; IEA
- CG8839: located in, HDA PMID:26896675
- CG9890: located in, EXP PMID:30713769; IEA
- CG9962: is active in, IBA | located in, IDA PMID:16987508
- chb: located in, IDA PMID:10899121; IDA PMID:12538517
- chic: located in, IDA PMID:22976306; IEA
- ck: is active in, IBA | located in, IDA PMID:15886106; IDA PMID:25236597; IEA
- Cka: located in, IDA PMID:11865058
- CkIalpha (Casein kinase Ialpha): is active in, IBA | located in, IDA PMID:15691767; IDA PMID:16987508; IDA PMID:8832407; IEA
- CkIIalpha: located in, IDA PMID:19422836
- ckn: located in, IDA PMID:21430143
- Clbn: located in, EXP PMID:33057338; IEA
- Clc: located in, IDA PMID:25661871
- Cmtr1: is active in, IBA | located in, IDA PMID:32504809; IEA
- cnn: located in, EXP PMID:8582295; EXP PMID:9548723; IEA
- coil (coilin): located in, EXP PMID:19158395; IEA
- cold (coiled): located in, IDA PMID:20570942
- comt: located in, NAS PMID:10218158; IDA PMID:21316453; IEA
- conu: is active in, IBA | located in, EXP PMID:23468526; IEA
- corn (cornetto): located in, IDA PMID:11707517
- cort (cortex): located in, IDA PMID:11252055; IEA
- corto: located in, HDA PMID:26896675
- crok: located in, IDA PMID:20570942
- Crtc (CREB-regulated transcription coactivator): is active in, IBA | located in, IDA PMID:39093699; IEA
- cry: is active in, IBA | located in, EXP PMID:10417378; EXP PMID:15258584; IDA PMID:18399544; IEA
- Csl4 (Csl4): located in, IDA PMID:16407406
- CSN5: is active in, IBA | located in, IDA PMID:11779478; IDA PMID:17295838; IEA
- csw (corkscrew): is active in, IBA | located in, NAS PMID:1638629; IEA
- ctp (cut up): located in, IDA PMID:8628263
- Ctps: is active in, IBA | located in, IDA PMID:20513629; IDA PMID:23459760; IEA
- cu: located in, IDA PMID:19581445; IEA
- cuff: located in, IDA PMID:17363252; IEA
- Cul1: located in, EXP PMID:20392747; IEA
- Cul3 (Cullin 3): located in, IDA PMID:20065088
- cup: is active in, IBA | located in, EXP PMID:15465908; EXP PMID:17277377; IDA PMID:19101615; IDA PMID:24335285; 2 more
- CycA: is active in, IBA | located in, IDA PMID:11027291; IDA PMID:22024320; IDA PMID:2564316
- Cyfip: located in, EXP PMID:12818175; IDA PMID:21884694; IEA; ISS PMID:11438699
- Cyp1: located in, HDA PMID:24292889; IEA
- Cyp4d21: located in, IDA PMID:18716335
- CysRS: is active in, IBA | located in, TAS PMID:26761199; ISS; IEA
- D: located in, IDA PMID:16894603; IDA PMID:9622621
- D1: located in, IDA PMID:6769651
- Dap160: is active in, IBA | located in, IDA PMID:18614576
- Dbp21E2: located in, IDA PMID:22794106
- DCAF12: is active in, IDA PMID:30670470 | located in, IEA
- dco: is active in, IBA | located in, IDA PMID:16824921; IDA PMID:16987508; IDA PMID:19223210
- Dcr-1: is active in, IBA | located in, EXP PMID:15918769; IDA PMID:16530043; IEA
- Dcr-2: is active in, IBA | located in, IDA PMID:16530043; IDA PMID:26257286; IEA
- DCTN1-p150: located in, IDA PMID:22542187; ISS; IEA
- Decay: is active in, IBA | located in, IDA PMID:10521468
- defl (deflated): located in, IDA PMID:19326441; IEA
- Det: is active in, IBA | located in, IDA PMID:10764741
- Df31: located in, HDA PMID:24292889
- dgo: located in, TAS PMID:12414186
- dgrn (degringolade): located in, IDA PMID:21486924
- Dh31: located in, IDA PMID:29440246
- Dhc64C: located in, IDA PMID:15908943
- dia: located in, IDA PMID:23424199; IEA
- Diap1: is active in, IBA | located in, IDA PMID:17464325; IDA PMID:21035895
- Diap2: is active in, IBA | located in, EXP PMID:24374974; IEA
- Dif: located in, IDA PMID:11943764; IDA PMID:17032737; EXP PMID:8242747; IDA PMID:9510254; 1 more
- DIP1: is active in, IBA | located in, IDA PMID:12829713
- DJ-1alpha: is active in, IBA | located in, EXP PMID:16203113; IEA
- dj-1beta: is active in, IBA | located in, EXP PMID:16203113; IEA
- dl: located in, IDA PMID:11943764; EXP PMID:14638854; IDA PMID:17032737; IDA PMID:17295838; 3 more
- Dlic: located in, IDA PMID:22685323
- Dlish: located in, IDA PMID:27692068; IEA
- dlt: located in, IDA PMID:14667407; IEA
- DMAP1: located in, EXP PMID:24947515; IEA
- Dnaaf3: located in, EXP PMID:34553759; IEA
- Dnaaf5: located in, IDA PMID:25232951; IEA
- DNAlig1: located in, IDA PMID:3104089
- dnd (dead end): is active in, IBA | located in, IDA PMID:17919535; IDA PMID:18083504
- dnk: is active in, IBA | located in, IDA PMID:16582629
- Doa: located in, IDA PMID:11014821; IDA PMID:17828581; IEA
- dop: located in, IDA PMID:24803657; IEA
- dos: is active in, IBA | located in, IDA PMID:10640704; IEA
- Dpit47: located in, EXP PMID:11493638; IEA
- DppIII: is active in, IBA | located in, EXP PMID:12846841; IEA
- Dredd: is active in, IBA | located in, EXP PMID:10934188; IDA PMID:9740659; IEA
- Drice: is active in, IBA | located in, IDA PMID:14668412; IDA PMID:21035895
- drk: is active in, IBA | located in, HDA PMID:25294944
- drn: is active in, IDA PMID:36861793
- Dronc: is active in, IBA | located in, IDA PMID:10200258; IDA PMID:21035895; IEA
- drongo: is active in, IBA | located in, IDA PMID:27654348
- drpr: located in, IDA PMID:22992958; IEA
- dsh: located in, IDA PMID:11970894; IEA
- dup: located in, IDA PMID:10898791
- dUTPase: located in, IDA PMID:19232319; IDA PMID:25283549; IEA
- dx: located in, IDA PMID:7954795; IDA PMID:8150285; IEA
- Dyrk2 (Dual-specificity tyrosine phosphorylation-regulated kinase 2): is active in, IBA | located in, EXP PMID:12786602; IEA
- Dys: located in, IDA PMID:21256839; HDA PMID:25294944; IEA
- e: located in, EXP PMID:11934851; EXP PMID:12205712; IDA PMID:19715698; IEA
- e(y)2: located in, EXP PMID:27016737; IEA
- Eb1: located in, IDA PMID:15591130
- ecd: located in, IDA PMID:24722212; IEA
- EcR (Ecdysone receptor): located in, IDA PMID:11092806
- eEF1gamma: is active in, IBA | located in, IDA PMID:19841092; IEA
- Efa6 (Exchange factor for Arf 6): located in, EXP PMID:31718774; IEA
- egg: located in, IDA PMID:17164421
- eIF3e: located in, EXP PMID:28505193; IEA
- eIF4E1 (eukaryotic translation initiation factor 4E1): located in, EXP PMID:11500381; HDA PMID:26896675; IEA
- eIF4E3: located in, IDA PMID:22833128; IEA
- eIF5B: is active in, IBA | located in, IEA; ISS PMID:10908586
- Eip63F-1: is active in, IBA | located in, IDA PMID:10978288
- elgi: located in, IDA PMID:30699121
- Elp3: is active in, IBA | located in, EXP PMID:22153374; IDA PMID:29545390; ISS; IEA
- Elp6: located in, EXP PMID:22645656; IEA
- enc: located in, IDA PMID:11044391; IEA
- Eno: located in, HDA PMID:24292889; IEA
- Eps-15: is active in, IBA | located in, HDA PMID:24292889
- eRF1: located in, NAS PMID:31410471; IEA
- eRF3 (eukaryotic translation release factor 3): located in, NAS PMID:31410471; IEA
- Erk7: is active in, IBA | located in, IDA PMID:21847093
- Evi5: located in, IDA PMID:22778279; IEA
- exd: located in, IDA PMID:9346235; IDA PMID:9729490
- exp: located in, IDA PMID:24973580; IDA PMID:25617778
- exu: located in, TAS PMID:11700288; IDA (part of invertebrate nurse cell) PMID:12479811; IDA PMID:1752438; IDA PMID:19303437; 1 more
- eya: located in, HDA PMID:26896675
- eyg (eyegone): located in, HDA PMID:26896675
- Faa: is active in, IC
- Fadd: located in, IDA PMID:10934188; IEA
- faf: located in, IDA PMID:1295747
- Fas2: located in, IDA PMID:15556867
- fax: located in, HDA PMID:24292889
- fbl: located in, IDA PMID:11238410; IEA
- FBXO11: is active in, IBA | located in, IDA PMID:19684574
- Femcoat: located in, IDA PMID:11744369
- Fhos: is active in, IBA | located in, IDA PMID:24553290
- fj: located in, HDA PMID:26896675
- flfl: located in, IDA PMID:19204120; IEA
- Flo1: located in, HDA PMID:24292889
- Flo2: located in, HDA PMID:24292889
- Fmr1: located in, EXP PMID:11046149; EXP PMID:17178403; IDA PMID:28073926; IEA
- fne: located in, IDA PMID:12591606
- fng: located in, HDA PMID:26896675
- fog: located in, IDA PMID:24026125
- for: located in, IDA PMID:27098704; IEA
- foxo: located in, IDA PMID:12893776; EXP PMID:15175753; IEA
- fray: is active in, IBA | located in, IDA PMID:18054329; HDA PMID:26896675; IEA
- FRG1: located in, IDA PMID:26942723; IEA
- Frq2: located in, IDA PMID:25074811; IEA
- fry: is active in, IBA | located in, IDA PMID:15591127; IDA PMID:22413091
- fs(1)Ya: located in, IDA PMID:10364432; IDA PMID:1986869; IEA
- Fs(2)Ket (Female sterile (2) Ketel): is active in, IBA | located in, IDA PMID:11102382; IEA
- Fsn: located in, IDA PMID:20123973; IEA
- ftz-f1: located in, NAS PMID:12655640
- futsch: located in, EXP PMID:10839355; IEA
- fzr: located in, IDA PMID:12194827; IDA PMID:20890296
- gammaSnap1: located in, NAS PMID:10218158
- gammaSnap2: located in, NAS PMID:10218158
- gammaTub23C: is active in, IBA | located in, IDA PMID:18798690; IEA
- gammaTub37C (gamma-Tubulin at 37C): is active in, IBA | located in, IDA PMID:18567627; IEA
- GAPsec: is active in, IBA | located in, IDA PMID:18772345; IEA
- Gbeta76C: is active in, IBA | located in, IDA PMID:10608815; IEA
- Gcna: located in, IDA PMID:31839537; IEA
- Gdh: located in, IDA PMID:10992165
- Gem2: located in, EXP PMID:18621711; EXP PMID:20452345; IEA
- Gem3: located in, IDA PMID:18923150; IEA
- Gen: located in, IDA PMID:28369583
- Gfat1: located in, IDA PMID:32615907
- Gfat2: located in, IDA PMID:32615907
- gfzf: located in, IDA PMID:15527965
- Ggamma30A: located in, IDA PMID:10608815; IEA
- Girdin: is active in, IBA | located in, IDA PMID:25968313; IEA
- Git: located in, IDA PMID:18996366; IEA
- gkt: located in, EXP PMID:15556867; IEA
- Gld2: located in, IDA PMID:18780789; IEA
- GlnRS: located in, TAS PMID:26761199; IEA
- glob1: located in, ISM PMID:10605122
- glob3: located in, ISM PMID:16420471
- glu: located in, IDA PMID:11267866
- GluProRS: is active in, IBA | located in, TAS PMID:26761199; IEA
- GlyRS: is active in, IBA | located in, IDA PMID:17529987; EXP PMID:24807208; EXP PMID:25972375; TAS PMID:26761199; 1 more
- Golgin97: located in, IDA PMID:16882688
- Gp210: located in, IDA PMID:2517292; IEA
- Gpdh1 (Glycerol-3-phosphate dehydrogenase 1): located in, IDA PMID:31399469; IEA
- Gprk2: is active in, IBA | located in, IDA PMID:9217001
- Graf: located in, EXP PMID:28993397; IEA
- grim: located in, IDA PMID:21035895; IDA PMID:9857177
- Grip71: is active in, IBA | located in, IDA PMID:18798690
- gry: is active in, IBA | located in, IDA PMID:19942856
- gsb: located in, IMP PMID:16171793
- gus: located in, IDA (existence overlaps oogenesis; part of invertebrate nurse cell) PMID:12479811; IDA (part of invertebrate nurse cell; part of oocyte) PMID:20123973; IDA PMID:20123973; IEA
- gw (gawky): located in, IDA PMID:26494711; IDA PMID:26930655; IEA
- gwl: located in, IDA PMID:23857770
- halo: located in, IDA PMID:26906417
- HBS1: located in, IDA PMID:30824860; IEA
- HDAC1: located in, TAS PMID:12711221
- HDAC3: located in, IDA PMID:16137856
- HDAC4: is active in, IBA | located in, IDA PMID:16137856
- HDAC6 (Histone deacetylase 6): is active in, IBA | located in, IDA PMID:16137856
- heca: located in, IDA PMID:8575315; IEA
- heph: located in, IDA PMID:19131435
- hgo (homogentisate 1,2-dioxygenase): is active in, IC
- hh: located in, EXP PMID:1280560; IEA
- hid: located in, IDA PMID:21035895
- HIP: located in, HDA PMID:24292889; ISS; IEA
- HisRS: located in, TAS PMID:26761199; IEA
- hmw: located in, EXP PMID:24554765; IEA
- HnRNP-K (Heterogeneous nuclear ribonucleoprotein K): is active in, IBA | located in, TAS PMID:15170860; IEA
- hook: is active in, IBA | located in, NAS PMID:10751143; IEA
- how (held out wings): located in, IDA PMID:22461565; IEA
- Hpd: located in, IMP PMID:38165175
- hpo: is active in, IBA | located in, EXP PMID:26954546; IEA
- Hr38 (Hormone receptor-like in 38): located in, IMP PMID:22628309
- Hr4: located in, IDA PMID:15935763
- Hrb27C: located in, HDA PMID:24292889; IDA PMID:7867926; IEA
- Hsp110: located in, HDA PMID:24292889
- Hsp26: is active in, IBA | located in, HDA PMID:24292889; IEA
- Hsp27: is active in, IBA | located in, HDA PMID:24292889; IEA
- Hsp83: located in, IDA PMID:19101615; IDA PMID:19144915; HDA PMID:24292889; HDA PMID:26896675; 1 more
- hth: located in, IDA PMID:24075905; IDA PMID:9463350
- hts: located in, HDA PMID:24292889; IDA PMID:8913030
- htt: located in, IDA PMID:19380309; IEA
- Hus1-like: located in, EXP PMID:22666434; IEA
- hyd (hyperplastic discs): is active in, IBA | located in, IDA PMID:7958417; IEA
- ida: located in, IDA PMID:17933789
- Ide: located in, IDA PMID:24430872; IEA
- IKKbeta: is active in, IBA | located in, IDA PMID:11018014; IEA
- IKKepsilon: is active in, IBA | located in, IDA PMID:21316589; IEA
- IleRS: located in, TAS PMID:26761199; IEA
- Imp: is active in, IBA | located in, HDA PMID:25294944; IEA
- ImpE2: located in, IDA PMID:2115480
- in (inturned): is active in, IBA | located in, EXP PMID:10570461; IEA
- inaE: located in, IDA PMID:18579079
- Inos: is active in, IBA | located in, ISS; IEA; ISS PMID:11121586
- insc: located in, IDA PMID:9267024
- Invadolysin (invadolysin): is active in, IBA | located in, IDA PMID:15557119; IEA
- Inx7: located in, IDA PMID:18649187
- IP3K1: is active in, IBA | located in, IDA PMID:17284449
- IP3K2: is active in, IBA | located in, IDA PMID:17284449
- iPLA2-VIA: located in, IDA PMID:29909971
- Ipo9: located in, EXP PMID:33632744; IEA
- jar: is active in, IBA | located in, IDA PMID:10523504; IDA PMID:12586070; IDA PMID:7790355; IDA PMID:8202156; 1 more
- Jarid2: located in, HDA PMID:26896675
- JMJD4: is active in, IBA | located in, EXP PMID:28701701; IEA
- JMJD5 (Jumonji domain containing 5): located in, EXP PMID:28701701; IEA
- JMJD7 (Jumonji domain containing 7): is active in, IBA | located in, EXP PMID:28701701; IEA
- Jupiter: located in, EXP PMID:11742088; EXP PMID:16518797; IEA
- Kank: is active in, IBA | located in, IDA PMID:25203404
- kay (kayak): located in, IDA PMID:11509232
- Kdm3: located in, EXP PMID:28701701; IEA
- Kebab: located in, EXP PMID:21912673; IEA
- key: is active in, IBA | located in, IDA PMID:11018014; IEA
- Khc: is active in, IBA | located in, IDA PMID:1825937; IEA
- kibra: is active in, IBA | located in, IDA PMID:20159598; IEA
- kkv: located in, IDA PMID:25617778
- klar: located in, IDA PMID:18820457; IDA PMID:25049271
- Klp3A: located in, IDA PMID:7730406
- Klp61F: located in, IDA PMID:10469596; IDA PMID:15958489; IDA PMID:7787059; IDA PMID:9885249; 1 more
- Klp64D: is active in, IBA | located in, IDA PMID:25063455
- Klp67A (Kinesin-like protein at 67A): is active in, IBA | located in, IDA PMID:9060472
- kra (krasavietz): is active in, IBA | located in, IDA PMID:16870348; IEA
- krimp: located in, EXP PMID:17428915; EXP PMID:22303351; EXP PMID:26295961; IEA
- ktub: located in, IDA PMID:12204260; IDA PMID:23228091; EXP PMID:24068974; IEA
- kud: located in, IDA PMID:28716842; IEA
- l(2)gd1: located in, IDA PMID:17084358; IDA PMID:17088062; IEA
- l(2)gl: is active in, IBA | located in, IDA PMID:11117747; IDA PMID:11117748; IDA PMID:25484300; EXP PMID:26481050; 1 more
- l(3)mbt: located in, IDA PMID:21857667
- Lam: located in, EXP PMID:2492999; EXP PMID:9199347; IEA
- lark: located in, IDA PMID:9491990; IEA
- larp: located in, IDA PMID:10878606; IDA PMID:19631203; IEA
- lds: located in, IDA PMID:1916263; IEA
- Lerp: located in, IC PMID:15664992

Identifier: GO:0005737
Parent terms: is a cellular anatomical structure; part of intracellular anatomical structure
Child terms with annotated genes: cytoplasmic ubiquitin ligase complex (3); protein phosphatase type 1 complex (9); cytoplasmic exosome (RNase complex) (9); phagophore assembly site (21); mitochondrion (1146); vacuole (260); endoplasmic reticulum (794); endoplasmic reticulum-Golgi intermediate compartment (29); Golgi apparatus (453); cytosol (1700); eukaryotic translation initiation factor 2 complex (4); eukaryotic translation initiation factor 2B complex (6); eukaryotic translation initiation factor 3 complex (16); eukaryotic translation elongation factor 1 complex (4); nascent polypeptide-associated complex (9); cytoplasmic microtubule (48); cell cortex (220); phosphorylase kinase complex (3); protein farnesyltransferase complex (2); Rab-protein geranylgeranyltransferase complex (4); phenylalanine-tRNA ligase complex (2); eukaryotic translation initiation factor 4F complex (12); sarcoplasm (15); glutamate-cysteine ligase complex (2); translation release factor complex (2); membrane coat (36); SNARE complex (26); SCAR complex (5); PAN complex (2); cytoplasmic vesicle (530); N-terminal protein acetyltransferase complex (11); mitochondrial cloud (3); Atg12-Atg5-Atg16 complex (3); proteasome storage granule (2); methylosome (1); pICln-Sm protein complex (5); SMN-Sm protein complex (11); cytoplasmic ribonucleoprotein granule (150); microbody (124); RAVE complex (2); contractile muscle fiber (80); multi-eIF complex (3); fusome (38); spectrosome (8); tricarboxylic acid cycle heteromeric enzyme complex (14); electron transfer flavoprotein complex (2); pyruvate dehydrogenase (lipoamide) phosphatase complex (2); perinuclear region of cytoplasm (124); signal recognition particle (8); Ski complex (3); germ plasm (49); phagophore (2); cytosolic translation preinitiation complex (21); WASH complex (7); subsynaptic reticulum (12); phosphopantothenoylcysteine decarboxylase complex (1); ciliary plasm (93); cytoplasmic region (80); neuron projection cytoplasm (43); dynein axonemal particle (7)
